Organism: Schizosaccharomyces pombe
Source: PomBase single-locus phenotype annotations

Genes whose perturbation gives this phenotype (7):
- rdl2 (thiosulfate sulfurtransferase Rdl2): rdl2delta (deletion, cell growth assay) PMID:34984977
- mrpl39 (mitochondrial ribosomal protein subunit bL33m): mrpl39delta (deletion, cell growth assay) PMID:34984977
- dri1 (RNA-binding protein involved in heterochromatin assembly Dri1): dri1delta (deletion, cell growth assay) PMID:34984977
- mef2 (mitochondrial translation elongation factor G): gfm2delta (deletion, cell growth assay) PMID:34984977
- mtg1 (GTPase Mtg1): mtg1delta (deletion, cell growth assay) PMID:34984977
- rrf1 (translation termination factor Rrf1): rrf1delta (deletion, cell growth assay) PMID:34984977
- gyp3 (GTPase-activating protein Gyp3): gyp3delta (deletion, cell growth assay) PMID:34984977

Phenotype: resistance to cysteine
An increased chemical resistance phenotype observed in the vegetative growth phase of the life cycle in which cells grow in the presence of a higher concentration of cysteine than normal.
Identifier: FYPO:0009048
Synonyms: resistance to cysteine during vegetative growth; resistant to cysteine
Parent terms: is a increased resistance to chemical during vegetative growth
